GO term: G protein activity
Organism: Mus musculus
Source: Gene Ontology annotations
Aspect: molecular function
Evidence codes: IBA biological aspect of ancestor; IDA direct assay; IEA electronic annotation; IGI genetic interaction; IMP mutant phenotype; ISO sequence orthology; ISS sequence or structural similarity
A molecular function regulator that cycles between active GTP-bound and inactive GDP-bound states. In its active state, binds to a variety of effector proteins to regulate cellular processes. Intrinsic GTPase activity returns the G protein to its GDP-bound state. The return to the GDP-bound state can be accelerated by the action of a GTPase-activating protein (GAP).
Identifier: GO:0003925
Synonyms: signaling G protein activity
Parent terms: is a GTPase activity; is a molecular function regulator activity

Genes annotated directly (35):
- Adrb3 (adrenergic receptor, beta 3): enables, IDA PMID:10207024; ISO; IEA
- Arl2 (ADP-ribosylation factor-like 2): enables, IDA PMID:22002721
- Arl3 (ADP-ribosylation factor-like 3): enables, IDA PMID:22002721
- Cracr2a (calcium release activated channel regulator 2A): enables, IEA; ISO; ISS
- Gbp2 (guanylate binding protein 2): enables, ISO; ISS (directly positively regulates G protein activity) PMID:8706832
- Gbp5 (guanylate binding protein 5): enables, ISS (directly positively regulates G protein activity) PMID:20180847
- Gna11 (guanine nucleotide binding protein, alpha 11): enables, IMP (part of phospholipase C-activating G protein-coupled receptor signaling pathway; occurs in type B pancreatic cell; directly positively regulates phosphatidylinositol-4,5-bisphosphate phospholipase C activity) PMID:26075576; IBA; IEA; ISO; 1 more
- Gna12 (guanine nucleotide binding protein, alpha 12): enables, ISS; IBA; IEA; ISO
- Gna13 (guanine nucleotide binding protein, alpha 13): enables, ISS; IBA; IEA; ISO
- Gnai1 (G protein subunit alpha i1): enables, IBA; IEA; ISO
- Gnal (guanine nucleotide binding protein, alpha stimulating, olfactory type): enables, IDA PMID:21467038; IBA; IEA
- Gnao1 (guanine nucleotide binding protein, alpha O): enables, IDA PMID:10926822; IDA (has input Trpm1) PMID:26883481; IBA; IEA; 1 more
- Gnaq (guanine nucleotide binding protein, alpha q polypeptide): enables, IDA PMID:20966218; IMP (part of phospholipase C-activating G protein-coupled receptor signaling pathway; occurs in type B pancreatic cell; directly positively regulates phosphatidylinositol-4,5-bisphosphate phospholipase C activity) PMID:26075576; IDA (part of phospholipase C-activating G protein-coupled receptor signaling pathway; directly positively regulates phosphatidylinositol-4,5-bisphosphate phospholipase C activity) PMID:37991948; IBA; 2 more
- Gnas (GNAS complex locus): enables, IMP (directly positively regulates adenylate cyclase activity) PMID:12145344; IDA PMID:21467038; IBA; IEA; 1 more
- Gnat1 (G protein subunit alpha transducin 1): enables, ISS; IBA
- Gnat2 (G protein subunit alpha transducin 2): enables, IBA; IEA; ISO
- Rab10 (RAB10, member RAS oncogene family): enables, IMP PMID:22908308; IEA
- Rab17 (RAB17, member RAS oncogene family): enables, IMP PMID:9624171; IEA
- Rab24 (RAB24, member RAS oncogene family): enables, IMP PMID:26325487; IEA
- Rab28 (RAB28, member RAS oncogene family): enables, IMP PMID:30228185; IEA; ISS; ISO
- Rab33a (RAB33A, member RAS oncogene family): enables, IDA PMID:18448665; IEA
- Rab33b (RAB33B, member RAS oncogene family): enables, IMP PMID:16855591; IMP PMID:18448665; IEA; ISS; 1 more
- Rab34 (RAB34, member RAS oncogene family): enables, IMP PMID:12475955; IEA
- Rab35 (RAB35, member RAS oncogene family): enables, IDA PMID:22762500; IEA; ISO
- Rab37 (RAB37, member RAS oncogene family): enables, IDA PMID:38536817; IEA; ISO
- Rab38 (RAB38, member RAS oncogene family): enables, IMP PMID:21187289; IMP PMID:26620560; IEA
- Rab39b (RAB39B, member RAS oncogene family): enables, IMP PMID:25784538; IEA
- Rab3c (RAB3C, member RAS oncogene family): enables, IEA; ISS
- Rab44 (RAB44, member RAS oncogene family): enables, IMP PMID:33641252; IEA; ISO
- Rab7 (RAB7, member RAS oncogene family): enables, IDA PMID:16855591; IEA; ISO
- Rab7b (RAB7B, member RAS oncogene family): enables, ISS; IEA; ISO
- Rabl2 (RAB, member RAS oncogene family-like 2): enables, IDA PMID:23055941; IEA; ISO
- Rac1 (Rac family small GTPase 1): enables, IDA PMID:17058265; IDA (part of response to lipopolysaccharide) PMID:35263589; IDA PMID:35676269; IEA
- Rap1a (Rap1a member of RAS oncogene family): enables, IGI with Rap1a (part of adenylate cyclase-activating G protein-coupled receptor signaling pathway; occurs in dense core granule) PMID:18040047; IEA
- Rap1b (RAS related protein 1b): enables, IDA PMID:11056535; IGI with Rap1a (part of adenylate cyclase-activating G protein-coupled receptor signaling pathway; occurs in dense core granule) PMID:18040047; IEA

Genes annotated directly: enables, IBA (18):
Gng5c, Gna14, Gng4, Gng11, Gnai3, Gng5, Gng3, Gng10, Gng7, Gng12, Gnat3, Gna15, Gnai2, Gng8, Gng2, Gnaz, Gngt2, Gngt1

Genes annotated directly: enables, IEA (50):
- 4930544G11Rik (RIKEN cDNA 4930544G11 gene)
- Cdc42 (cell division cycle 42)
- Eras (ES cell-expressed Ras)
- Hras (Hras proto-oncogene, GTPase)
- Kras (Kras proto-oncogene, GTPase)
- Mras (muscle and microspikes RAS)
- Nras (Nras proto-oncogene, GTPase)
- Rab12 (RAB12, member RAS oncogene family)
- Rab15 (RAB15, member RAS oncogene family)
- Rab19 (RAB19, member RAS oncogene family)
- Rab20 (RAB20, member RAS oncogene family)
- Rab36 (RAB36, member RAS oncogene family)
- Rab40b (Rab40B, member RAS oncogene family)
- Rab42 (RAB42, member RAS oncogene family)
- Rab8b (RAB8B, member RAS oncogene family)
- Rab9b (RAB9B, member RAS oncogene family)
- Rabl6 (RAB, member RAS oncogene family-like 6)
- Rac2 (Rac family small GTPase 2)
- Rac3 (Rac family small GTPase 3)
- Rala (Ras like proto-oncogene A)
- Ralb (Ras like proto-oncogene B)
- Rap2b (RAP2B, member of RAS oncogene family)
- Rap2c (RAP2C, member of RAS oncogene family)
- Rasef (RAS and EF hand domain containing)
- Rasl10a (RAS-like, family 10, member A)
- Rasl10b (RAS-like, family 10, member B)
- Rasl11a (RAS-like, family 11, member A)
- Rasl11b (RAS-like, family 11, member B)
- Rasl12 (RAS-like, family 12)
- Rerg (RAS-like, estrogen-regulated, growth-inhibitor)
- Rergl (RERG/RAS-like)
- Rhob (ras homolog family member B)
- Rhobtb1 (Rho-related BTB domain containing 1)
- Rhobtb2 (Rho-related BTB domain containing 2)
- Rhoc (ras homolog family member C)
- Rhod (ras homolog family member D)
- Rhof (ras homolog family member F (in filopodia))
- Rhog (ras homolog family member G)
- Rhoh (ras homolog family member H)
- Rhoj (ras homolog family member J)
- Rhoq (ras homolog family member Q)
- Rhou (ras homolog family member U)
- Rhov (ras homolog family member V)
- Rit1 (Ras-like without CAAX 1)
- Rit2 (Ras-like without CAAX 2)
- Rnd1 (Rho family GTPase 1)
- Rnd2 (Rho family GTPase 2)
- Rnd3 (Rho family GTPase 3)
- Rras (RAS oncogene related)
- Rras2 (RAS oncogene related 2)

Genes annotated directly: enables, IEA; ISS; ISO (36):
Rab9, Rab25, Rab27b, Rab29, Rab26, Rab5a, Rab32, Rab13, Rab5c, Rap2a, Rab3b, Rab31, Rab18, Sar1b, Rab27a, Sar1a, Rab23, Rab6b, Rab4b, Rab30, Rab39a, Rab1a, Rab6a, Rab3a, Rab22a,
Rab21, Rab11b, Rab8a, Rab4a, Rab3d, Rab14, Rab40c, Rab43, Rab2a, Rab5b, Rab1b

Genes annotated directly: enables, ISO (6):
- 1700009N14Rik (RIKEN cDNA 1700009N14 gene)
- Gbp2b (guanylate binding protein 2b)
- Igtp (interferon gamma induced GTPase)
- Irgm1 (immunity-related GTPase family M member 1)
- Irgm2 (immunity-related GTPase family M member 2)
- Rasl2-9 (RAS-like, family 2, locus 9)

Genes annotated directly: enables, IEA; ISO (8):
- Arf1 (ARF GTPase 1)
- Arf6 (ARF GTPase 6)
- Arl8b (ADP-ribosylation factor-like 8B)
- Rab11a (RAB11A, member RAS oncogene family)
- Rab2b (RAB2B, member RAS oncogene family)
- Rabl3 (RAB, member RAS oncogene family-like 3)
- Ran (RAN, member RAS oncogene family)
- Rhoa (ras homolog family member A)
